striated muscle cell differentiation
Homo sapiens, Harmonizome dataset GO Biological Process Annotations 2023

The process in which a relatively unspecialized cell acquires specialized features of a striated muscle cell; striated muscle fibers are divided by transverse bands into striations, and cardiac and voluntary muscle are types of striated muscle. (Gene Ontology, GO_0051146)

Link: http://amigo.geneontology.org/amigo/term/GO_0051146
Set type: biological process
Association: gene-biological process associations from curated gene annotations
Measurement: association by literature curation

Genes (21):
MYOCD, AKAP13, MESP1, POPDC3, NRG1, GREM1, BMP2, SIRT6, CBY1, PLD3, SDC1, MTLN, KDM6B, MEF2C, SORT1, POPDC2, MYEF2, SIK1, SKI, ASB2, POPDC1
